GO term: negative regulation of endothelial cell differentiation
Species: Canis lupus familiaris
Database: Gene Ontology annotations
Description: Any process that stops, prevents, or reduces the frequency, rate or extent of endothelial cell differentiation.
Identifier: GO:0045602
Synonyms: down regulation of endothelial cell differentiation; down-regulation of endothelial cell differentiation; downregulation of endothelial cell differentiation
Parent terms: is a negative regulation of epithelial cell differentiation; is a regulation of endothelial cell differentiation
Regulates: negatively regulates endothelial cell differentiation
Child terms with annotated genes: negative regulation of blood vessel endothelial cell differentiation (1); negative regulation of endothelial cell development (2)
Aspect: biological process
Evidence codes: IEA electronic annotation

Genes annotated directly (3):
- DSG2 (desmoglein 2): involved in, IEA
- JAG1 (jagged canonical Notch ligand 1): involved in, IEA
- ZEB1 (zinc finger E-box binding homeobox 1): involved in, IEA

Further genes annotated to more specific terms (3):
FOXJ2, RHOB, S1PR3
